Organism: Rattus norvegicus
Source: Gene Ontology annotations
Aspect: biological process
Evidence codes: IEA electronic annotation; ISO sequence orthology

Genes annotated directly (6):
- Lin28a (lin-28 RNA binding posttranscriptional regulator A): acts upstream of or within, ISO | involved in, IEA
- Lin28b (lin-28 RNA binding posttranscriptional regulator B): involved in, IEA
- Mael (maelstrom spermatogenic transposon silencer): involved in, IEA
- Mir154 (microRNA 154): acts upstream of or within, ISO
- Tnrc6c (trinucleotide repeat containing adaptor 6C): acts upstream of or within, ISO
- Trim71 (tripartite motif containing 71): acts upstream of or within, ISO

Further genes annotated to more specific terms (30):
Eloc, Bmp4, Elavl1, Hnf1a, Tent2, LOC134480734, Mecp2, Fxr1, Bcdin3d, Pum2, ENSRNOG00000066836, Fmr1, Pum1, Elob, Zswim8, Dgcr8, Elobl9, Trub1, Zmpste24, Dnd1, Tial1, Zfp36, Oip5-as1, Stat3, Il6,
Mir361, Zc3h10, Ripk1, Tp53, Tgfb1

GO term: regulation of miRNA-mediated gene silencing
A process that modulates the rate, frequency, or extent of the downregulation of gene expression through the action of microRNAs (miRNAs).
Identifier: GO:0060964
Synonyms: regulation of gene silencing by microRNA; regulation of gene silencing by miRNA
Parent terms: is a regulation of post-transcriptional gene silencing by regulatory ncRNA
Regulates: regulates miRNA-mediated post-transcriptional gene silencing
Child terms with annotated genes: negative regulation of miRNA-mediated gene silencing (22); positive regulation of miRNA-mediated gene silencing (12)
